Organism: Homo sapiens
Source: DSigDB
Evidence: PubChem bioassay activity

Targets (1):
- CYP2D6 (cytochrome P450 family 2 subfamily D member 6 (gene/pseudogene)): Potency 6.3096 uM

Compound: lamotrigine
